Set: Autism spectrum disorder, attention deficit-hyperactivity disorder, bipolar disorder, major depressive disorder, and schizophrenia (combined)
Species: Homo sapiens
Database: Harmonizome dataset GWAS Catalog SNP-Phenotype Associations
Link: https://www.ebi.ac.uk/gwas/search?query=Autism spectrum disorder, attention deficit-hyperactivity disorder, bipolar disorder, major depressive disorder, and schizophrenia (combined)
Set type: phenotype
Association: gene-phenotype associations by manual GWAS curation
Measurement: genetic association by data aggregation from genome-wide association and other genetic association studies

Genes (36):
- TRIM26 (tripartite motif containing 26)
- ITIH3 (inter-alpha-trypsin inhibitor heavy chain 3)
- MIR137HG (MIR137 host gene)
- CNNM2 (cyclin and CBS domain divalent metal cation transport mediator 2)
- ANK3 (ankyrin 3)
- SYNE1 (spectrin repeat containing nuclear envelope protein 1)
- CACNA1C (calcium voltage-gated channel subunit alpha1 C)
- NT5C2 (5'-nucleotidase, cytosolic II)
- CACNB2 (calcium voltage-gated channel auxiliary subunit beta 2)
- TENM4 (teneurin transmembrane protein 4)
- CSMD1 (CUB and Sushi multiple domains 1)
- MUCL3 (mucin like 3)
- TCF4 (transcription factor 4)
- RERE (arginine-glutamic acid dipeptide repeats)
- PALS2 (protein associated with LIN7 2, MAGUK p55 family member)
- STT3A (STT3 oligosaccharyltransferase complex catalytic subunit A)
- PALB2 (partner and localizer of BRCA2)
- PPP2R2B (protein phosphatase 2 regulatory subunit Bbeta)
- KIF21B (kinesin family member 21B)
- SEMA3A (semaphorin 3A)
- KMT2A (lysine methyltransferase 2A)
- MAD1L1 (mitotic arrest deficient 1 like 1)
- GLT8D1 (glycosyltransferase 8 domain containing 1)
- MRM2 (mitochondrial rRNA methyltransferase 2)
- SNORC (secondary ossification center associated regulator of chondrocyte maturation)
- ZMIZ1 (zinc finger MIZ-type containing 1)
- GRIK1 (glutamate ionotropic receptor kainate type subunit 1)
- NTRK3 (neurotrophic receptor tyrosine kinase 3)
- NEURL1 (neuralized E3 ubiquitin protein ligase 1)
- CLEC17A (C-type lectin domain containing 17A)
- PRPF3 (pre-mRNA processing factor 3)
- GRIN2A (glutamate ionotropic receptor NMDA type subunit 2A)
- LINC01239 (long independently transcribed non-coding RNA 1239)
- HDAC4 (histone deacetylase 4)
- KIF5C (kinesin family member 5C)
- ZNF804A (zinc finger protein 804A)
